Set: PMC9380673-41467 2022 32229 MOESM14 ESM.xlsx-PINK1 ko-Immature Neurons PINK1
Species: Homo sapiens
Database: Enrichr library Rummagene kinases
Study: PMC9380673
Set type: gene sets mined from supplementary tables of open-access papers
Resource: https://rummagene.com/

Genes (97):
DCC, PCBD1, NEFM, BEX2, ELAVL2, NEFL, MAP1B, EPB41, ATP6V1G1, BASP1, GLRX, ENO2, GPC2, TMTC4, KLHL35, GDI1, EBF1, CALM2, AP1S2, STMN1, ELAVL4, ATP1A3, SNCG, MEIS2, TTC3,
EBF2, PHF21B, PTMS, NRXN1, CD24, JPT1, DPYSL3, CXCR4, CRMP1, TPD52, STMN2, TERF2IP, ARL4D, CRIP2, APLP1, ANKRD12, H3-3A, PBX1, NPDC1, TPPP3, CRABP1, LEMD1, CRABP2, INA, CCNI,
GNG3, DCX, TUBB2A, CCDC112, CDC42, MARCKSL1, TUBB2B, NCAM1, BEX1, EIF4A2, RND3, GALP, EPS8L1, PCBP4, TUBB, MAP2, MAPK6, RBP1, GAP43, TUBA1A, PHLDA1, TAGLN3, SCG3, KIF5C, DLL3,
H3-5, SEZ6L2, INAFM1, NREP, RTN1, CDKN2D, YWHAG, PMEL, THSD7A, SNN, SRRM4, DST, RAB3A, NSG1, MLLT11, NHLH1, STMN4, TRIM36, NRN1, ST18, ELAVL3, ONECUT2
